Organism: Mus musculus
Source: UniBind robust binding sites (part 1 of 2)
Method: ChIP-seq peaks with a well-placed motif match, within 1000 bases of a transcription start site; from most of the collection's experiments

Genes with a site, most supported first (5145):
Mrpl15, Lypla1, Gm37988, Oprk1, Pcmtd1, ENSMUSG00000097797, Vcpip1, Gm39590, Tcf24, ENSMUSG00000104025, Cops5, Cspp1, A830018L16Rik, Gm38178, Sulf1, Slco5a1, Ncoa2, Lactb2, Gm5523, Gm36947, Gm37444, Eya1, Msc, ENSMUSG00000054493, Rdh10,
Rpl7, Gm28095, Eloc, D030040B21Rik, Ly96, Gdap1, Mcm3, Gm16328, Kcnq5, Fam135a, Gm37580, Phf3, Ptp4a1, Lgsn, ENSMUSG00000101612, ENSMUSG00000102093, Bag2, Dst, Gm38157, Mir5103, ENSMUSG00000102336, Imp4, Vma22, Ptpn18, Gm37335,
Uggt1, Neurl3, ENSMUSG00000102762, Cnnm4, Fam178b, Cox5b, Actr1b, 4933424G06Rik, Gm33533, Vwa3b, Inpp4a, Mgat4a, Eif5b, Txndc9, Gm5099, Lonrf2, Cnot11, Map4k4, Il1r1, Il1rl2, AI597479, Tgfbrap1, Nck2, Slc39a10, Gm28320,
9330175M20Rik, ENSMUSG00000101702, Nabp1, Gls, Mfsd6, Coq10b, ENSMUSG00000103030, Mars2, Gm17234, Sgo2a, Stradb, Trak2, Gm973, Sumo1, Gm15464, Gm11576, Gm11587, Ino80dos, Ino80d, Eef1b2, Ndufs1, ENSMUSG00000086836, ENSMUSG00000100437, Fzd5, Plekhm3,
Crygf, Map2, Rpe, Gm37061, Abca12, Mreg, ENSMUSG00000094655, ENSMUSG00000093956, ENSMUSG00000093843, Xrcc5, Marchf4, Smarcal1, Rpl37a, ENSMUSG00000098697, ENSMUSG00000099877, Tns1, Gpbar1, Catip, Ctdsp1, Vil1, Plcd4, Ankzf1, Atg9a, ENSMUSG00000099204, Glb1l,
Stk16, Resp18, Dnpep, Speg, Epha4, Gm28386, Rnf228, ENSMUSG00000099364, 2310015K22Rik, Dock10, Irs1, Rhbdd1, Col4a4, Col4a3, Agfg1, ENSMUSG00000093782, Mir6353, Gm37914, Gm45908, Ptma, Gm37447, Prss56, Usp40, Spp2, 1700067G17Rik,
Sh3bp4, Gm28342, Gm37521, Gm28723, Lrrfip1, Ramp1, Ube2f, Erfe, Ilkap, Hes6, Asb1, ENSMUSG00000101705, Otos, Ankmy1, Dusp28, Kif1a, Sned1, Septin2, Hdlbp, Sept2, Farp2, Dtymk, Ing5, Pam, B230216N24Rik,
Gm17634, Zcchc2, Gm7160, Phlpp1, Gm20753, ENSMUSG00000100247, Kdsr, ENSMUSG00000100457, Cntnap5a, Gm17916, Nifk, Clasp1, Rnu4atac, ENSMUSG00000107722, Tfcp2l1, ENSMUSG00000101275, Gm29359, Gpr39, Lypd1, Nckap5, Mgat5, Ccnt2, 2900009J06Rik, Gm38248, Ubxn4,
Mcm6, Dars1, Cxcr4, Gm37109, Dyrk3, Ikbke, Gm37954, Elk4, Klhdc8a, Nuak2, Tmcc2, Kiss1, Gm28441, Gm1627, Gm38140, Adipor1, Elf3, Lmod1, Shisa4, Ipo9, Tnnt2, Igfn1, Tmem9, Ascl5, Camsap2,
Kif14, ENSMUSG00000102738, Gm28556, Gm37080, Nek7, Zbtb41, Pla2g4a, ENSMUSG00000096851, Gm37671, Rnf2, ENSMUSG00000103238, Niban1, 1700025G04Rik, Gm15479, Ncf2, Gm38009, Glul, Teddm2, Mir8114, Ier5, Mr1, Gm37622, Qsox1, Soat1, Abl2,
Sec16b, Gm7412, Rabgap1l, Zbtb37, Gas5, Gm26224, Gm22357, Gm22489, Gm50452, Snord78, Gm23212, Gm37634, Cenpl, Dars2, Tnfsf4, 2810442N19Rik, Mir199a-2, Dnm3os, Gm37644, Mpzl1, ENSMUSG00000105249, Rcsd1, ENSMUSG00000102363, Lrrc52, Pbx1,
Uhmk1, 4930500M09Rik, Atf6, ENSMUSG00000053925, Cfap126, Ndufs2, Adamts4, Ppox, Dedd, Pfdn2, Nit1, Igsf8, Kcnj10, Dusp23, Fh1, Opn3, Chml, Sdccag8, Cep170, Zbtb18, Gm26801, Cox20, ENSMUSG00000086350, Kif26b, Smyd3,
Psen2, Gm31728, Stum, Sde2, Nvl, Cnih4, Srp9, Fbxo28, Trp53bp2, ENSMUSG00000073482, ENSMUSG00000102234, Susd4, ENSMUSG00000094807, Disp1, Taf1a, Hhipl2, Gm34882, Gm37272, Gm37849, Gm37896, Gm55759, Esrrg, Kcnk2, Ptpn14, Atf3,
Gm37168, Ppp2r5a, ENSMUSG00000095504, Traf5, Gm26879, Rcor3, Gm10516, Gm37055, A730013G03Rik, Sertad4, Gm37103, Utp25, Camk1g, Cr1l, Gm6667, Plekhg1, Mthfd1l, Fbxo5, Mtrf1l, Ipcef1, Lats1, Zc3h12d, Samd5, Utrn, Gm48843,
Gje1, ENSMUSG00000019865, B230364G03Rik, Reps1, Nhsl1, Gm33056, Map3k5, ENSMUSG00000111447, Ahi1, Gm29323, Tbpl1, LOC139637970, Tcf21, Eya4, Taar2, Stx7, Ccn2, Epb41l2, Rnf146, Gm30698, Gm48159, Hey2, Zup1, Tspyl4, Tube1,
Fam229b, Ccn6, Gm16364, Slc60a2b, Rpf2, Gtf3c6, ENSMUSG00000065870, Snord3a, Cdk19, Mettl24, Gpr6, Zbtb24, Mical1, Foxo3, Afg1l, Pdss2, Mtres1, Gopc, Nus1, Asf1a, Man1a, Gm16998, Tbc1d32, Gja1, Gm36595,
Septin10, Sowahc, Micu1, Spock2, Psap, Vsir, Gm17455, ENSMUSG00000112592, ENSMUSG00000093573, Pcbd1, Sgpl1, Rpl27a-ps1, Nodal, Gm47595, Macroh2a2, Kifbp, ENSMUSG00000105203, Slc25a16, ENSMUSG00000088674, Dna2, Hnrnph3, Pbld2, Dnajc12, Ctnna3, Gm31763,
Reep3, Jmjd1c, Egr2, Ado, Zfp365, Gm16212, Arid5b, ENSMUSG00000112793, ENSMUSG00000111941, Rhobtb1, A930033H14Rik, Ank3, Mrln, Slc16a9, Fam13c, Bicc1, Rab36, Bcr, Ggt5, Gstt2, Prmt2, Pcnt, Col18a1, Slx9, Sumo3,
Gm49325, Krtap10-34, Cfap410, Agpat3, ENSMUSG00000112641, Hacl2, Cdc34, Tmem259, ENSMUSG00000095615, Abca7, Polr2e, Stk11, Cbarp, Midn, Efna2, Mir6911, Gm15122, ENSMUSG00000084658, Mbd3, Tcf3, Atp8b3, Abhd17a, Gm29093, Csnk1g2, Oaz1,
Mir5615-2, Mir5615-1, Eef2, ENSMUSG00000085779, Hmg20b, Tle5, Tle6, Sirt6, Zfp873, Txnrd1, Gm38560, Eid3, 4930463O16Rik, ENSMUSG00000111487, Ckap4, Polr3b, ENSMUSG00000097309, Ric8b, Fhl4, Tmem263, Mterf2, Cry1, 1810014B01Rik, Hsp90b1, Ttc41,
ENSMUSG00000092686, Gm30073, Washc3, Chpt1, Mybpc1, Slc5a8, Bltp3b, Anks1b, ENSMUSG00000098526, ENSMUSG00000099307, Rmst, Nedd1, Cdk17, Mir1931, Lta4h, Ntrn4it1, Ndufa12, Gm48718, Mrpl42, Gm47708, Btg1, Dcn, Gm37631, Dusp6, LOC118567817,
Cep290, Tmtc3, Rassf9, Ccdc59, Mettl25, Ppp1r12a, Gm36283, Nav3, Nap1l1, Phlda1, Rab21, ENSMUSG00000112301, Thap2, Zfc3h1, Ptprr, Gm32235, Mdm2, Nup107, Rap1b, Saxo6, Grip1os2, Irak3, 9230105E05Rik, Mir763, ENSMUSG00000112716,
Gm38289, Wif1, ENSMUSG00000112539, ENSMUSG00000111926, Srgap1, Sros1, Gm36208, Tafa2, Gm22958, Slc16a7, Cdk4, Tspan31, A730063M14Rik, B4galnt1, Arhgef25, Pip4k2c, Dctn2, Nab2, ENSMUSG00000040195, Zbtb39, Prim1, Ptges3, Rbms2, Spryd4, Pan2,
Cs, Myl6, Rpl41, Erbb3, Rps26, ENSMUSG00000118400, Rab5b, Dnajc14, Tmem198b, Ormdl2, Sarnp, Gdf11, Patz1, Pik3ip1, Gm12592, Limk2, Selenom, ENSMUSG00000084211, Nf2, Rasl10a, Gas2l1, Ewsr1, Rhbdd3, Gm25142, Znrf3,
Xbp1, Polm, Aebp1, Pold2, Ykt6, Nudcd3, A730071L15Rik, Tmed4, Ogdh, Ppia, ENSMUSG00000086839, Purb, Hus1, Gm11992, Sun3, Gm36954, Zpbp, Fignl1, 1700042O10Rik, Vstm2a, Sec61g, C1d, ENSMUSG00000104244, 4933406G16Rik, Meis1,
Slc1a4, Sertad2, Lgalsl, ENSMUSG00000096061, Vps54, Wdpcp, Mdh1, Zrsr1, Cct4, Fam161a, Xpo1, Usp34, ENSMUSG00000104783, Gm12066, Fancl, Pnpt1, Ppp4r3b, ENSMUSG00000086725, Cfap36, Ccdc88a, Gm12092, Rtn4, Eml6, Sptbn1, Gm8098,
ENSMUSG00000087474, Chac2, Bod1, Sh3pxd2b, Gm12127, Tenm2, A230004M16Rik, Ttc1, Adra1b, Ebf1, Gm37695, Gm12180, Rack1, Gm25296, Gm16170, Zfp62, Or2y11, Mapk9, Mgat4b, Gm12199, Gm12200, Zfp454, Zfp354b, ENSMUSG00000072982, Rmnd5b,
N4bp3, D930048N14Rik, Trappc2b, Uqcrq, Gm12212, Sowaha, ENSMUSG00000054450, Pdlim4, P4ha2, Acsl6, ENSMUSG00000086039, Ccdc69, Gm2a, ENSMUSG00000086020, Gria1, ENSMUSG00000086933, Faxdc2, Gm12246, Or11l3, Trim17, H2ac25, H2bc26, ENSMUSG00000106175, Guk1, Mrpl55,
2610507I01Rik, 2310033P09Rik, ENSMUSG00000072898, Zfp867, ENSMUSG00000085551, Rai1, Tom1l2, Drc3, Gid4, Atpaf2, Alkbh5, Top3a, Smcr8, Tmem11, Slc47a2, Mfap4, Zswim7, Ttc19, Cenpv, Trpv2, ENSMUSG00000084020, Gm10428, Trim16, Cdrt4os1, Cox10,
ENSMUSG00000087497, Dnah9, Gm12296, Gm12305, Ccdc42, Vamp2, Per1, Aloxe3, Cntrob, Trappc1, Kcnab3, Rnf227, Wrap53, Trp53, Mpdu1, Mir1934, Neurl4, Eif5a, Ctdnep1, Elp5, ENSMUSG00000105100, Gabarap, Dlg4, Slc16a13, Pelp1,
Med11, Vmo1, Psmb6, Mink1, 4930544D05Rik, Zfp3, Dhx33, ENSMUSG00000111450, Gm22927, Pimreg, Txndc17, 4933427D14Rik, Gm57849, Med31, 4930563E22Rik, ENSMUSG00000088747, Zzef1, Cyb5d2, P2rx5, Tax1bp3, Emc6, Cluh, Tsr1, Gm28180, Rph3al,
Vps53, Nxn, Abr, ENSMUSG00000102038, Phf12, Nek8, Tlcd1, Rpl23a, ENSMUSG00000065676, Ccnq, Ksr1, Nf1, ENSMUSG00000084969, Zfp207, Tmem98, Spaca3, 4930507D10Rik, ENSMUSG00000086971, 5530401A14Rik, Cct6b, Zfp830, Lig3, Gm11423, Rffl, Nle1,
Pex12, Hnf1b, ENSMUSG00000085235, Dusp14, Tada2a, Aatf, Myo19, Pigw, Znhit3, Gm11439, Appbp2os, Appbp2, Mir5110, Bcas3os2, Tbx2, 2610027K06Rik, Rnft1, Ska2, Prr11, Rad51c, Tex14, ENSMUSG00000096205, ENSMUSG00000088184, ENSMUSG00000098943, ENSMUSG00000105025,
ENSMUSG00000099291, ENSMUSG00000104856, ENSMUSG00000098641, ENSMUSG00000104896, Gm11489, Supt4a, Gm15893, Akap1, Coil, Dgke, Ankfn1, Tmem100, Gm22762, Nme1, Nme1-nme2, Spag9, B230206L02Rik, Tob1, Wfikkn2, Luc7l3, Ankrd40, Epn3, Mycbpap, Rsad1, Chad,
Acsf2, Col1a1, Ppp1r9b, Slc35b1, Gm29477, ENSMUSG00000084856, ENSMUSG00000085578, 4833417C18Rik, Hoxb9, Hoxb7, Hoxb6, Hoxb5, Hoxb5os, Mir10a, ENSMUSG00000075589, Hoxb3os, Hoxb2, Gm11537, Nfe2l1, Copz2, Mir152, Mllt6, Mir6927, Pcgf2, Psmb3,
Gm11614, Pip4k2b, Mir8102, Lasp1, B230217C12Rik, Cacnb1, Gm11629, Med1, Mien1, Gm12352, Grb7, Ormdl3, Psmd3, ENSMUSG00000085955, Thra, Rara, Krt23, Krt39, Krt36, Krt9, Eif1, Fkbp10, P3h4, Dnajc7, Nkiras2,
Mlx, Plekhh3, Ramp2, Coa3, Cntd1, Rpl27, Ifi35, ENSMUSG00000065820, ENSMUSG00000064702, ENSMUSG00000065944, Arl4d, Mpp3, Mpp2, Hdac5, Mir8101, Tmub2, Slc25a39, ENSMUSG00000086283, Ccdc43, C1ql1, 2410004I01Rik, Hexim2, Spata32, Arf2, Mapt,
Cdc27, Myl4, Mettl2, ENSMUSG00000088259, Limd2, ENSMUSG00000075480, Ftsj3, Psmc5, Smarcd2, Cd79b, Ern1, Cep95, Ddx5, Gm11706, Smurf2, ENSMUSG00000099125, Kpna2, 1810010H24Rik, Axin2, Rgs9, Prkar1a, Abca8b, Kcnj2, Cdc42ep4, Rpl38,
Gprc5c, Rab37, Ush1g, Otop2, Kctd2, Atp5pd, Gm25364, Slc25a19, Grb2, Tsen54, Myo15b, Smim5, Wbp2, Acox1, Ten1, Ubald2, Snhg16, Snord1c, Snhg20, ENSMUSG00000088529, Mir6516, Sec14l1, Tmc6, Mir6933, Cyth1,
Timp2, C1qtnf1, Endov, A930037H05Rik, Rptoros, Baiap2, Cep131, Reno1, Gm11770, ENSMUSG00000043993, Bahcc1, ENSMUSG00000085501, Fscn2, Faap100, Sirt7, Mir6936, Pycr1, Notum, ENSMUSG00000053613, Fasn, Csnk1d, Gm22152, ENSMUSG00000086835, Uts2r, Narf,
Foxk2, Wdr45b, Metrnl, Ptchd3, Gm15643, Asxl2, 1110002L01Rik, Dnmt3a, Gm48001, ENSMUSG00000088207, Gm6682, Wdcp, Mfsd2b, Ubxn2a, Ldah, ENSMUSG00000111889, 5033421B08Rik, ENSMUSG00000042976, Gm47391, Ttc32, 1700022H16Rik, Rdh14, Gm38407, Kcns3, Smc6,
Gen1, Platr19, Gm35298, Gm4804, Lpin1, Gm48227, Rock2, Pdia6, Nol10, ENSMUSG00000114024, ENSMUSG00000113093, ENSMUSG00000118655, Adam17, Gm49586, Taf1b, Gm48896, Id2, Gm17746, Gm29968, Sox11, Dcdc2c, Gm20208, Lamb1, Dus4l, Cog5,
Hbp1, Prkar2b, ENSMUSG00000112171, Sypl1, 4933406C10Rik, Atxn7l1, F730043M19Rik, Crppa, Meox2, Dgkb, Ifrd1, Gm7008, Mir1938, Dock4, Zfp277, Lrrn3, Dnajb9, Mir5627, Pnpla8, Gm47096, Gm15901, Gm43517, ENSMUSG00000064489, Egln3, Eapp,
Baz1a, Gm20403, Ppp2r3c, Prorp, Psma6, Gm48655, Ralgapa1, ENSMUSG00000046747, ENSMUSG00000092949, Brms1l, Sec23a, ENSMUSG00000084660, Lrr1, Klhdc2, ENSMUSG00000099250, ENSMUSG00000105145, ENSMUSG00000105398, Sos2, Tmx1, Gm48847, ENSMUSG00000112950, Frmd6, ENSMUSG00000113900, Actr10, Timm9,
2700049A03Rik, ENSMUSG00000113878, 4930404H11Rik, ENSMUSG00000114028, Daam1, Six4, Trmt5, Slc38a6, Snapc1, Wdr89, Sgpp1, Mthfd1, Gm47525, ENSMUSG00000112784, Hspa2, 4930426I24Rik, Plekhg3, Mir5135, Max, Fut8, ENSMUSG00000112150, Gphn, Gm48226, Atp6v1d, Eif2s1,
Plekhh1, Vti1b, Rdh11, 9430078K24Rik, ENSMUSG00000111933, ENSMUSG00000112545, Actn1, Gm47766, Erh, Slc39a9, ENSMUSG00000044062, Plekhd1, Smoc1, Mir3067, Rbm25, Numb, ENSMUSG00000113776, Mideas, Aldh6a1, Lin52, Fcf1, Arel1, Ylpm1, Acyp1, Zc2hc1c,
Fos, Tgfb3, Gm48008, Vash1, Slirp, ENSMUSG00000079036, Pramel51, ENSMUSG00000086689, ENSMUSG00000111885, Galc, Gm47439, Spata7, Foxn3, Efcab11, Tdp1, Psmc1, Gm48296, Calm1, Trip11, ENSMUSG00000093579, Chga, Prima1, Ddx24, Serpina4-ps1, Syne3,
D430019H16Rik, ENSMUSG00000113535, Bdkrb2, Gskip, ENSMUSG00000091887, Gm16086, Gm16084, Ccnk, Setd3, Yy1, Gm34220, ENSMUSG00000112981, Gm47980, Meg3, Mir3071, Mir432, Mir136, Gm3379, Gm47187, Gm47188, Ppp2r5c, Gm19605, Dync1h1, Gm35558, Gm17111,
Zfp839, Traf3, Eif5, Trmt61a, Gm15996, Mir3073a, Mir3073b, E330035G20Rik, Siva1, Zbtb42, Cdca4, Pacs2, Igha, Esyt2, Gm48079, Ncapg2, D430020J02Rik, Sp4, Gm48681, ENSMUSG00000096107, Gm48530, ENSMUSG00000086265, Pitrm1, Gm47323, Mtr,
Actn2, Heatr1, Ero1b, Gng4, B3galnt2, Tbce, Gm48017, Hecw1, Inhba, B230303A05Rik, Stard3nl, Gm42683, Gpr141b, Zkscan3, H2ac13, H2bc13, ENSMUSG00000105014, H3c10, H2ac15, H2bc15, ENSMUSG00000105580, H1f5, H2bc22, H2ac22, ENSMUSG00000106281,
Zfp184, Gm11280, H2bc12, H2ac12, H4c9, H2bc11, H2ac11, ENSMUSG00000105433, 4930557F10Rik, 4930586N03Rik, Abt1, C230035I16Rik, ENSMUSG00000104750, H2ac10, ENSMUSG00000105109, H2bc7, H2ac7, ENSMUSG00000105924, H2bc6, ENSMUSG00000080741, H2bc4, H2ac6, ENSMUSG00000104997, H4c3, H1f2,
H3c2, ENSMUSG00000106203, H4c2, ENSMUSG00000075029, Gm22013, ENSMUSG00000085603, Nrsn1, ENSMUSG00000082236, Agtr1a, Foxc1, Nqo2, Bphl, Fam50b, Gm47157, Cdyl, Gm22126, Fars2, Lyrm4, Rreb1, Eef1e1, ENSMUSG00000114300, Gm47039, Tfap2a, Gm47067, Gcnt2,
Adtrp, Gfod1, Ranbp9, Gm23117, Gm47781, ENSMUSG00000113492, ENSMUSG00000078915, ENSMUSG00000089211, Cap2, ENSMUSG00000114752, Fam8a1, Kif13a, Dek, ENSMUSG00000114681, 4930471G24Rik, Cks2, Secisbp2, ENSMUSG00000113737, Nfil3, Sfxn1, Higd2a, Nop16, Rnf44, Gprin1, Zfp346,
Mxd3, Lman2, Grk6, Dbn1, Ddx41, ENSMUSG00000114633, Caml, Macroh2a1, Fbxl21, Smad5, ENSMUSG00000098328, ENSMUSG00000098614, ENSMUSG00000098732, Spock1, Hnrnpa0, 1700066J03Rik, Kif27, Hnrnpk, Rmi1, ENSMUSG00000114234, Slc28a3, Gm48384, ENSMUSG00000114490, ENSMUSG00000114452, ENSMUSG00000080666,
Gm3325, Zfp808, Gm47603, Mir3074-1, Mir24-1, Fancc, Ptch1, Gm30709, Slc35d2, Ctsl, Fam240b, Slc71a2, Zfp369, Zfp708, Gm28557, Zfp759, Zfp58, Zfp87, Gm26965, ENSMUSG00000044081, Zfp65, ENSMUSG00000113573, Ice1, ENSMUSG00000113909, Ndufs6,
Mrpl36, Slc12a7, Sdha, Ccdc127, Gm8227, Erap1, Gm48302, Glrx, Rfesd, Slf1, 2210408I21Rik, 9330111N05Rik, Gm4211, Adgrv1, Cetn3, ENSMUSG00000097793, Rasa1, Cox7c, Vcan, Atg10, Gm29540, Ssbp2, Serinc5, Jmy, Arsb,
Gm15907, Lhfpl2, Gm32351, Pde8b, Zbed3, F2r, Poc5, Ankra2, Utp15, ENSMUSG00000092116, Gm37425, ENSMUSG00000097828, Gm47158, Bdp1, Gm29502, Gm41043, Pik3r1, ENSMUSG00000114846, Gm6211, Mast4, Srek1, Kif2a, Pde4d, Plk2, ENSMUSG00000109853,
Gpbp1, Ankrd55, Il6st, Il31ra, Plpp1, Mcidas, Gpx8, 4921509O07Rik, A430090L17Rik, Parp8, Fgf10, 1700074H08Rik, Hmgcs1, Fam3d, ENSMUSG00000089785, Gm48595, Gm3848, Cadps, Psmd6, Il3ra, Slc4a7, Ngly1, Oxsm, Gm48781, Nid2,
Rtraf, Mrps16, Zswim8, Kat6b, Dusp29, Samd8, Comtd1, A430057M04Rik, Gm37590, C130012C08Rik, Kcnma1, Gm52992, Polr3a, Gm47907, Ppif, Hesx1, Il17rd, Arhgef3, Ccdc66, ENSMUSG00000114503, Gm35217, Gm48003, Cacna1d, Nek4, Glt8d1,
Spcs1, Pbrm1, Gnl3, Uqcc5, Capn7, ENSMUSG00000089241, ENSMUSG00000057606, Ankrd28, Dph3, Oxnad1, Timm23, Parg, 3425401B19Rik, Gm28651, ENSMUSG00000115523, Arhgap22, Gm15512, Mapk8, Ldb3, Cdhr1, Gpr15lg, Tspan14, ENSMUSG00000089901, Psmc6, Fermt2,
Gm49125, Gm37257, Gm15222, Gm15221, Rubie, Cdkn3, Gch1, Mapk1ip1l, ENSMUSG00000114977, Dlgap5, Tmem260, Ap5m1, Exoc5, Pip4p1, Eddm3b, Ear-ps4, Mettl17, Ndrg2, Gm49256, Tox4, Rab2b, Mettl3, Sall2, Trav23, Traj15,
Traj14, Traj13, Dad1, Abhd4, Slc7a7, Ajuba, Bcl2l2, Gm20521, Ngdn, Ap1g2, Jph4, Dcaf11, ENSMUSG00000053588, Psme1, Tinf2, Gm49067, Adcy4, Nfatc4, Nynrin, Sdr39u1, Cpap, Zmym2, ENSMUSG00000089840, Sap18, Mir3077,
Micu2, ENSMUSG00000097303, Fgf9, Gm19716, Gm47810, Tnfrsf19, Sgcg, Dleu2, ENSMUSG00000097997, ENSMUSG00000098626, Wdfy2, Mir8098, Fdft1, Rp1l1, Kif13b, Extl3, Elp3, Pbk, Clu, Ptk2b, ENSMUSG00000057913, Dpysl2, Gm5464, ENSMUSG00000114697, Kctd9,
Dock5, Nefm, Stc1, ENSMUSG00000114833, ENSMUSG00000114446, 9930012K11Rik, Sorbs3, Xpo7, Gm18683, Esd, Gpalpp1, Nufip1, Tsc22d1, 1700108F19Rik, Enox1, Epsti1, Vwa8, Olfm4, Gm49053, ENSMUSG00000115479, Klhl1, Gm22970, Gm41231, Acod1, Cln5,
Mycbp2, Obi1, Gm17066, Rbm26, 9330188P03Rik, ENSMUSG00000092664, Spry2, Gm20713, Gpc6, Tgds, Gpr180, 1700044C05Rik, Mbnl2, Rap2a, Gm9395, Gm5089, Selenop, Ttc33, ENSMUSG00000087532, Dab2, ENSMUSG00000088749, Ranbp3l, Skp2, Rai14, 4930556M19Rik,
C1qtnf3, Rxfp3, Adamts12, Tars1, Mtmr12, Drosha, 6030458C11Rik, Cdh18, Zfp622, ENSMUSG00000115543, Trio, Dnah5, Dap, ENSMUSG00000068964, Ropn1l, Gm49208, Cct5, Atpsckmt, Stk3, Vps13b, Cox6c, Rnf19a, Ankrd46, Pabpc1, ENSMUSG00000115127,
Gm15941, Ubr5, Gm49312, Atp6v1c1, Baalc, Fzd6, ENSMUSG00000097875, Rims2, Eif3e, Emc2, Gm10373, Eny2, Nudcd1, Kcnv1, ENSMUSG00000092643, Csmd3, Trps1, Mir1907, Enpp2, Gm26684, Has2os, Has2, Zhx2, Zhx1, Gm29394,
Atad2, Tmem65, Sqle, ENSMUSG00000097493, ENSMUSG00000116498, Myc, Cyrib, Gm25628, Asap1, ENSMUSG00000091412, Ndrg1, Ago2, Ly6e, Zfp41, Top1mt, Mafa, Gm9568, Naprt, Zfp707, Ccdc166, Scrib, Plec, Smpd5, Hgh1, Scx,
Vps28, Kifc2, Zftraf1, Zfp7, Gm49527, Rpl8, 1110038F14Rik, Rbfox2, Myh9, Gm22107, Eif3d, Ift27, Gm49694, Tst, Mpst, Kctd17, Gm49490, Lgals1, Triobp, Galr3, Ankrd54, Eif3l, Polr2f, 1700088E04Rik, Maff,
Kcnj4, Gtpbp1, ENSMUSG00000064409, Dnal4, ENSMUSG00000116125, Tab1, Atf4, Gm31369, A430088P11Rik, Mchr1, Slc25a17, L3mbtl2, Rangap1, Aco2, Phf5a, Snu13, Tcf20, Arfgap3, Bik, Gm5214, Arhgap8, Fbln1, Atxn10, ENSMUSG00000093261, Mir6393,
ENSMUSG00000115880, B230214G05Rik, Pim3, Hdac10, Chkb, ENSMUSG00000079242, Gm44502, Kif21a, Pdzrn4, Yaf2, Twf1, Tmem117, Gm49173, 4833422M21Rik, Slc38a1, Gm49506, Endou, Hdac7, Col2a1, Asb8, Ccnt1, ENSMUSG00000091050, Rnd1, 4930578M01Rik, Mcrs1,
1700120C14Rik, Gm25999, Gm49458, Gm49478, Tmbim6, Aqp6, Gpd1, Cox14, Gm16537, Cers5, ENSMUSG00000090500, ENSMUSG00000100084, Gm49474, ENSMUSG00000116311, Dazap2, ENSMUSG00000097093, Fignl2, Acvr1b, Atg101, Krt75, ENSMUSG00000115983, ENSMUSG00000116132, Gm36026, Eif4b, Tns2,
Zfp740, Sp1, ENSMUSG00000052414, Atf7, Mir688, Calcoco1, ENSMUSG00000098541, ENSMUSG00000099328, Hoxc6, Hoxc5, Mir615, Hoxc4, Cmarr, D930007P13Rik, Cbx5, Hnrnpa1, Ppp1r1a, Zfp263, ENSMUSG00000005983, Ift38, ENSMUSG00000103481, Adcy9, Glis2, Vasn, Nmral1,
Ubald1, Nudt16l1, Gm16861, Alg1, Pmm2, Tmem186, Usp7, Hapstr1, Grin2a, Dexi, Clec16a, Socs1, Zc3h7a, Gspt1, Mir1945, Shisa9, Mrtfb, Gm33155, Mpv17l, Pdxdc1, Marf1, Mir484, Mzt2, Yars2, Dnm1l,
Fgd4, Ypel1, Crkl, Ccdc74a, Scarf2, Ranbp1, Trmt2a, 2510002D24Rik, Gm28539, Hira, Mrpl40, Klhl24, Abcc5, Gm16618, Abcf3, Gm15760, Camk2n2, ENSMUSG00000116922, Ephb3, Gm49750, Ehhadh, Senp2, Eif4a2, Rfc4, ENSMUSG00000116733,
St6gal1, BC106179, Masp1, Rtp4, Gm45338, A230028O05Rik, Gmnc, Fgf12, Mb21d2, Gm26569, 9030404E10Rik, Lrrc15, Atp13a3, Tmem44, ENSMUSG00000116570, Gm49757, Gm49756, ENSMUSG00000116581, Xxylt1, Gm49404, Bdh1, Gm15743, Gm46560, Meltf, Senp5,
Pigx, Cep19, Slc51a, Itgb5, Kalrn, Hacd2, ENSMUSG00000116840, Wdr5b, Fam162a, Mix23, ENSMUSG00000094139, Casr, Cd86, Fbxo40, Rabl3, Gtf2e1, Gsk3b, Cox17, ENSMUSG00000095464, Lsamp, 4932412D23Rik, Zbtb20, Gm37946, Ccdc191, Qtrt2,
Gramd1c, Sidt1, Spice1, Cfap44, Gtpbp8, Ccdc80, Gm15638, ENSMUSG00000064932, Cip2a, Dzip3, Gm29686, Alcam, Nfkbiz, Pcnp, Trmt10c, Senp7, Gm21050, Tbc1d23, St3gal6, Ftdc2, Cldnd1, Arl6, 4930547E14Rik, Gm49655, Gbe1,
Gm21816, ENSMUSG00000102267, Gm49603, Chodl, Ncam2, Adamts5, Usp16, Cct8, B130034C11Rik, Map3k7cl, ENSMUSG00000055972, Grik1, Krtap26-1, Krtap11-1, ENSMUSG00000116651, ENSMUSG00000116536, Sod1, ENSMUSG00000116582, Urb1, Cfap298, ENSMUSG00000116607, Paxbp1, 4931406G06Rik, Gm49613, Ifnar2,
A930006K02Rik, Gm49626, Gm49625, Mir6367, Donson, Gm10785, Itsn1, Cryzl1, Kcne2, Smim11, Rcan1, ENSMUSG00000051297, Runx1, Chaf1b, Hlcs, Ripply3, Pigp, Ttc3, ENSMUSG00000116822, 1600002D24Rik, Psmg1, Igsf5, Gm49948, C2cd2, Gm49797,
Tfb1m, 1700102H20Rik, Arid1b, ENSMUSG00000101133, Gm26622, Synj2, Tulp4, Rsph3b, Gm49719, ENSMUSG00000023809, Rsph3a, Gm1604a, Mpc1, Pde10a, 1700010I14Rik, 6530411M01Rik, A230009B12Rik, Prkn, Map3k4, 4732491K20Rik, Airn, Mrpl18, Tcp1, Gm24867, Chd1,
Rgmb, BC002059, Zfp960, Gm5165, Lix1, Zfp51, Gm49691, Gm50433, Zfp229, Zfp945, Zfp13, Bicdl2, Hcfc1r1, Thoc6, Flywch2, Srrm2, Elob, Prss41, Prss30, Kctd5, Atp6v0c, Tbc1d24, Rnps1, D330041H03Rik, Eci1,
E4f1, Tsc2, Nthl1, Nherf2, Rps2, Snora64, Snora78, ENSMUSG00000090101, Msrb1, Mrps34, Eme2, Nme3, Ccdc154, Uqcc4, ENSMUSG00000117437, ENSMUSG00000117577, Lmf1, 4930541O19Rik, Gm50312, Ciao3, Stub1, Pigq, Rab11fip3, Mrpl28, Gm23123,
Gm3946, Fam234a, ENSMUSG00000117551, Ergic1, Dusp1, Atp6v0e, Bak1, Gm26724, Mir7214, Hmga1, Gm49774, Smim29, ENSMUSG00000116884, Nudt3, Rps10, Snrpc, Bltp3a, ENSMUSG00000117263, ENSMUSG00000066170, ENSMUSG00000097714, Srpk1, Brpf3, Srsf3, Gm16196, ENSMUSG00000117007,
Ppil1, Gm50068, Rnf8, ENSMUSG00000098374, ENSMUSG00000117376, Cmtr1, Ccdc167, ENSMUSG00000117434, Mdga1, ENSMUSG00000086534, Zfand3, Gm50019, ENSMUSG00000118119, Pde9a, Sik1, Pdxk-ps, Brd4, Gm26549, Wiz, ENSMUSG00000084600, Zfp870, Cyp4f41-ps, Zfp472, Adamts10, Ndufa7,
Rps28, Pfdn6, Wdr46, Col11a2, H2-DMa, Tsbp1, ENSMUSG00000082103, Pbx2, Agpat1, C2, Zbtb12, Snord52, Hspa1l, Hspa1a, Ly6g6e, Csnk2b, Gpank1, D17H6S53E, Gm20522, Bag6, Lta, Mir6974, Atp6v1g2, Nfkbil1, Ddx39b,
Gm22589, H2-Q1, H2-Q7, Mrps18b, Ppp1r10, Mir1894, Polr1has, Polr1h, Adgrf1, Pla2g7, Slc25a27, Cyp39a1, Cdc5l, B230354K17Rik, Slc29a1, Mrpl14, Tmem63b, F630040K05Rik, Vegfa, Gtpbp2, Polh, Xpo5, Polr1c, Yipf3, Cul9,
Ptk7, Mea1, Klhdc3, Ppp2r5d, Pex6, Mrps10, Ccnd3, Gm20517, Bysl, Med20, Tfeb, Foxp4, Nfya, Oard1, Gm17830, Mocs1, Gm20540, Daam2, Kif6, Gm31143, Rab5a, Chaf1a, Hdgfl2, Dpp9, Uhrf1,
Ptprs, Znrf4, Ndufa11, Vmac, Dus3l, Khsrp, Trip10, Nudt12os, Nudt12, Gm24730, Fbxl17, Vapa, Ralbp1, ENSMUSG00000117335, Ndufv2, Mtcl1, Gm49937, Gm49939, Gm36201, Lrrc30, Arhgap28, ENSMUSG00000073374, Dlgap1, Tgif1, Gm9320,
Gm49902, Myl12a, Gm49909, Emilin2, Smchd1, Snord92, Lclat1, Gm18068, Xdh, Spast, Slc30a6, Cebpz, Ndufaf7, Gm49985, Srsf7, Ttc39d, Map4k3, ENSMUSG00000117442, ENSMUSG00000117421, ENSMUSG00000117611, Gm19696, Dync2li1, Gm49969, Ppm1b, 1110020A21Rik,
Prepl, Camkmt, ENSMUSG00000100345, Srbd1, Prkce, Calm2, Gm28676, ENSMUSG00000117361, Epcam, Gm50040, Crem, Cul2, Bambi, Map3k8, 4833419F23Rik, Gm50096, Mtpap, Svil, Zeb1, ENSMUSG00000063087, ENSMUSG00000103138, Arhgap12, Epc1, Mir1893, Gm28529,
Gm7523, Colec12, Riok3, Rmc1, Lama3, Gm29200, Osbpl1a, ENSMUSG00000117536, 8430422H06Rik, Kctd1, Cdh2, B4galt6, Rnf125, Nol4, Zfp397, Zfp24, Galnt1, Rmp24, Mocos, Polr2d, Gm26533, Myo7b, ENSMUSG00000089529, Stard4, Nrep,
Gm10549, Fam13b, Brd8, Kif20a, Reep2, Egr1, Hspa9, ENSMUSG00000117727, Gm50145, Matr3, Sting1, Gm41693, Nrg2, Gm50199, Tmco6, Zmat2, Gm10544, Pcdhgc3, Pcdhgc4, Diaph1, Gnpda1, Spry4, ENSMUSG00000118257, Arhgap26, Gm15336,
Yipf5, Prelid2, Tcerg1, Stk32a, Kcnn2, ENSMUSG00000118074, Pggt1b, ENSMUSG00000118002, Fem1c, Ap3s1, Atg12, Commd10, ENSMUSG00000117588, Gm50229, Dtwd2, Gm16283, Tnfaip8, Prr16, ENSMUSG00000095482, Prdm6, Gm33732, Gm4221, ENSMUSG00000104521, ENSMUSG00000118153, C330018D20Rik,
Megf10, Ctxn3, Fbn2, Minar2, Iigp1, Myoz3, Mir5107, Hmgxb3, Slc26a2, Pde6a, ENSMUSG00000093026, Mir378a, Csnk1a1, Sh3tc2, Apcdd1, Gm50128, Gm22210, Txnl1, Wdr7, Prdx1-ps, Gm50354, Gm50353, Nedd4l, ENSMUSG00000114210, ENSMUSG00000118101,
Oacyl, Gm50234, Ccbe1, Gm15958, Gm50166, Chmp1b, Gm50169, Mppe1, Tubb6, Psmg2, Cep76, Ptpn2, ENSMUSG00000117891, Tcf4, Mbd2, Smad4, Me2, ENSMUSG00000088144, Zbtb7c, A330094K24Rik, Slc14a2, ENSMUSG00000118244, Ctdp1, Gm30288, Gm50414,
ENSMUSG00000117888, 4930445N18Rik, Zfp516, ENSMUSG00000118200, Ptgr3, Gm37216, Zfp407, Cbln2, Rttn, Mir6359, Dok6, Gm45871, Tesmin, Ppp6r3, Tcirg1, Ndufs8, Acy3, Aip, Tmem134, ENSMUSG00000117718, Kdm2a, 2010003K11Rik, Rce1, Rbm4, Rbm14,
Gm21992, Mrpl11, Eif1ad, Banf1, Sart1, ENSMUSG00000117959, Drap1, AI837181, Efemp2, Mus81, ENSMUSG00000117966, Nscme3l, Snx32, Ovol1, ENSMUSG00000117861, Kat5, Map3k11, Pcnx3, Gm16538, ENSMUSG00000098543, Mrpl49, Fau, Tm7sf2, Vps51, Cdca5,
Zfpl1, Arl2, Atg2a, Pygm, Nrxn2, ENSMUSG00000052188, Rps6ka4, Prdx5, Trmt112, Gpr137, Bad, Plcb3, Ppp1r14b, Fkbp2, Stip1, Otub1, Naa40, Mir6991, Plaat3, Wdr74, Taf6l, Bscl2, Uqcc3, Ganab, Gm50346,
Fads1, Fen1, Tmem258, Tmem216, Tmem138, Cyb561a3, 2210404E10Rik, Tmem132a, Ccdc86, Stx3, Osbp, Mpeg1, Dtx4, Tle4, Gm50348, Pcsk5, Gm3443, Cemip2, Tjp2, Fxn, Kank1, Smarca2, Vldlr, D930032P07Rik, Cdc37l1,
Rcl1, A930007I19Rik, Ranbp6, Il33, Gldc, Sgms1, Atad1, Pten, Pank1, Gm32081, ENSMUSG00000114235, Marchf5, Cpeb3, Pde6c, Gm8717, Tctn3, Entpd1, Cc2d2b, Blnk, Ankrd2, Slc25a28, BC037704, Cutc, Cox15, Gm50334,
Gm50337, Ndufb8, Slf2, Sema4g, Lzts2, Pdzd7, Kazald1, ENSMUSG00000100417, Btrc, ENSMUSG00000114673, Gbf1, Fbxl15, Cuedc2, Sufu, Wbp1l, Nt5c2, Taf5, Pdcd11, Atp5mk, Sh3pxd2a, Gm19557, Stn1, ENSMUSG00000092966, Itprip, Sorcs3

Transcription factor: Hoxd11 (homeobox D11)
